Organism: Homo sapiens
Source: ChEA3 tissue library, other lower GI
Content: genes co-expressed with the factor in samples of this tissue

Co-expressed genes (300):
CDX2, URAD, AMN, SLC22A23, REG4, SOWAHA, PLEKHG6, TFF3, MUC2, DPEP1, MTMR11, INAVA, HEPACAM2, LGALS4, USH1C, ST14, CDHR5, CDC42EP5, MNX1, SLC39A5, CGN, DNASE1, GPA33, LGALS2, IL22RA1,
CHP2, FOXA3, ANO9, CAMK2N1, ANPEP, GATA6, GSTA1, NEURL1, PTK2B, MYH14, ACSS1, MYO7B, CHRM4, GNA11, MYO1D, SLC27A2, AKAP1, MISP, SLC17A4, VIL1, AC009014.3, PLCB3, MMP15, KLF4, LMTK1,
MEP1A, DDC, XPNPEP2, DGAT1, NHERF1, DHRS11, MLXIPL, EPCAM, LRP5, SLC9A3, KHK, TMEM176A, ARHGAP27, MOGAT2, TMPRSS2, NKX2-3, MYO1A, ACOX2, PLEKHA6, CMIP, EPHX2, HMX3, VILL, ANO7, CHAD,
PHGR1, EPS8L3, NLRP6, MGAT4B, TSPAN3, BCAS1, FMO1, PTPRF, TNFRSF14, MICALL2, NDRG1, B3GNT3, EFHD2, ZG16, C1orf115, HHLA2, ISX, GOLIM4, NRARP, HNF1A, AC007325.2, ABR, CRACD, TRIM14, SLC6A7,
CHAT, CLRN3, MAPK13, MUC3A, HNF4A, CDK18, ARHGEF10L, GUCA2A, GPD1, SYNPO, PRODH, NHSL1, SFXN3, PRAG1, SLC7A9, EFNA2, MYO18A, SPINK4, DOK4, SLCO2B1, CORO2A, SLC23A1, CYP27A1, PLXNA2, FCGRT,
WNK2, YBX2, NHSL3, PRAP1, KBTBD11, FGFR4, PITX2, PIK3C2B, VDR, TMEM164, GRAMD4, ATP1A1, B3GALT5, RAP1GAP, MYO15B, PLEKHA7, CARD10, NPY6RP, REEP6, SEMA4G, CDHR2, ERBB3, C2orf72, PRR15L, CRYL1,
PTPRH, SEMA3B, SIPA1L3, DGKQ, GALNT12, TMEM176B, ACE, AQP7, CYP2S1, CAMK2G, BNIP5, NR1I2, SMPD3, SUCLG2, ESPN, CLDN23, SEMA6A, NPY4R2, DGKZ, EPS8L2, ACSS2, IL17RE, CES2, VIPR1, TJP2,
TDP2, PBLD, MCF2L, CRYBA2, PLEKHS1, ALDH18A1, ANKS4B, CERK, PTGER4, SLC25A5, TMEM45B, IFNLR1, TSPAN8, NGEF, GATA5, GUCD1, SLC6A20, CLDN2, LRATD1, KLC4, PFKFB4, CDH17, FBRSL1, BAHCC1, GRK2,
DUSP16, AOC1, CAMSAP3, GPRIN2, UNC5CL, NAALADL1, TNIK, ZZEF1, EXOC3, SOWAHB, HEPH, TTC22, REPIN1, TMEM150B, PADI2, MYO5B, ARHGEF16, PCK2, HKDC1, ERBB2, HEBP1, UCN3, VWA5A, NR3C2, ATP1B3,
MINK1, RAPGEFL1, CNNM4, ALDOB, SRC, C2CD2L, TPRN, SACK1E, TPRG1L, CEBPA, SLC12A7, DCAF11, LL0XNC01-16G2.1, VEGFD, MUC13, SLC25A47P1, HECTD3, CEP170B, TLX2, TMT1B, HRH3, PPARA, MYORG, PRKCD, SLC5A12,
FA2H, ACO2, KLF5, GUCY2C, GSDMB, GFRA3, ANKRD9, CAPN15, DOT1L, OGDH, NEURL3, DEFA5, PKLR, ZNF219, FABP1, IRF8, SLC6A19, SLC5A9, MAPK3, OPTN, ITLN1, SLC6A4, B3GNT7, SOX10, RXRA,
KCNK5, SEPHS2, TMEM238, HPCAL1, ERICH4, HMX2, KRT20, ADAP1, CCL15, CHMP4B, TLDC2, MAF, GSTM3P1, KDM5D, KRT8, PAPSS2, SHBG, CPO, MFN2, SPNS2, FUT3, GALNT8, LASP1, ARHGEF18, NET1

Transcription factor: ATOH1 (atonal bHLH transcription factor 1)
